Gene list: neuropeptide y receptor activity
Species: Homo sapiens
Database: Harmonizome dataset GO Molecular Function Annotations 2015
Description: Combining with neuropeptide Y to initiate a change in cell activity. (Gene Ontology, GO_0004983)
Link: http://amigo.geneontology.org/amigo/term/GO:0004983
Set type: molecular function

Genes (8):
- GPR83 (G protein-coupled receptor 83)
- NPY1R (neuropeptide Y receptor Y1)
- NPY2R (neuropeptide Y receptor Y2)
- NPY5R (neuropeptide Y receptor Y5)
- PRLHR (prolactin releasing hormone receptor)
- PROKR1 (prokineticin receptor 1)
- PROKR2 (prokineticin receptor 2)
- QRFPR (pyroglutamylated RFamide peptide receptor)
